bubble DNA binding
Mus musculus, Gene Ontology annotations

Binding to DNA segment that contains a bubble. A bubble occurs when DNA contains a region of unpaired, single-stranded DNA flanked on both sides by regions of paired, double-stranded DNA.

Identifier: GO:0000405
Parent terms: is a DNA secondary structure binding
Aspect: molecular function
Evidence codes: IDA direct assay; IEA electronic annotation; ISO sequence orthology; ISS sequence or structural similarity

Genes annotated directly (7):
- Abl1 (Abl proto-oncogene 1, non-receptor tyrosine kinase): enables, IEA; ISO
- Blm (Bloom syndrome, RecQ like helicase): enables, ISO
- Ercc5 (excision repair cross-complementing rodent repair deficiency, complementation group 5): enables, ISO
- Hmgb1 (high mobility group box 1): enables, ISS
- Neil3 (nei like 3 (E. coli)): enables, IDA PMID:20185759
- Recql4 (RecQ protein-like 4): enables, ISO
- Wrn (Werner syndrome RecQ like helicase): enables, IEA; ISO
